Organism: Homo sapiens
Source: Human Phenotype Ontology gene annotations

Genes with this phenotype in their diseases (1):
- COMP (cartilage oligomeric matrix protein): Pseudoachondroplasia (ORPHA:750, frequent)

Phenotype: Shortening of all metacarpals
Abnormal reduction in length of all metacarpal bones.
Identifier: HP:0005720
Parent terms: is a Short metacarpal
